Organism: Arabidopsis thaliana
Source: Gene Ontology annotations
Aspect: biological process
Evidence codes: IMP mutant phenotype

Genes annotated directly (3):
- PLDDELTA (phospholipase D delta): acts upstream of or within, IMP PMID:11489173
- RBL10 (RHOMBOID-like protein 10): involved in, IMP PMID:31062431
- ACP4 (acyl carrier protein 4): involved in, IMP PMID:37658850

Further genes annotated to more specific terms (6):
AT4G22305, PLDP1, ATS2, AT5G38360, PLDP2, AT4G24160

GO term: phosphatidic acid metabolic process
The chemical reactions and pathways involving phosphatidic acid, any derivative of glycerol phosphate in which both the remaining hydroxyl groups of the glycerol moiety are esterified with fatty acids.
Identifier: GO:0046473
Synonyms: phosphatidic acid metabolism
Parent terms: is a glycerophospholipid metabolic process
Child terms with annotated genes: phosphatidic acid biosynthetic process (7)
